Organism: Gallus gallus
Source: miEAA, miRBase Seed family mature

microRNAs (1):
- gga-miR-9-5p

microRNA set: CUUUGGU
